Disease: Oculootofacial Dysplasia
Species: Rattus norvegicus
Database: Rat Genome Database disease ontology annotations
Identifier: DOID:9001156
Parent terms: is a imperforate anus; is a atrial heart septal defect; is a Craniofacial Abnormalities
Child terms with annotated genes: Burn-McKeown syndrome (1)
Evidence codes: ISO sequence orthology

Genes annotated directly (1):
- Txnl4a (thioredoxin-like 4A): ISO from ClinVar PMID:25434003
